# Sorafenib

Organism: Homo sapiens
Source: DSigDB
Evidence: kinase inhibitor profiling, RBC panel

Targets (9):
- FLT3 (fms related receptor tyrosine kinase 3): 9.22% of control activity at 0.5uM
- RAF1 (Raf-1 proto-oncogene, serine/threonine kinase): 1.35% of control activity at 0.5uM
- PDGFRB (platelet derived growth factor receptor beta): 12.03% of control activity at 0.5uM
- CSF1R (colony stimulating factor 1 receptor): 5.55% of control activity at 0.5uM
- HIPK4 (homeodomain interacting protein kinase 4): 4.85% of control activity at 0.5uM
- ARAF (A-Raf proto-oncogene, serine/threonine kinase): 7.04% of control activity at 0.5uM
- DDR2 (discoidin domain receptor tyrosine kinase 2): 3.41% of control activity at 0.5uM
- RET (ret proto-oncogene): 1.78% of control activity at 0.5uM
- PDGFRA (platelet derived growth factor receptor alpha): 7.77% of control activity at 0.5uM
